microRNA set: catalytic activity, acting on a rRNA (GO:0140102)
Species: Homo sapiens
Database: miEAA, GO Annotations indirect mature

microRNAs (28):
hsa-miR-1238-3p hsa-miR-153-5p hsa-miR-26b-5p hsa-miR-3124-3p hsa-miR-328-5p hsa-miR-4446-5p hsa-miR-4447 hsa-miR-4472 hsa-miR-4651 hsa-miR-4723-5p hsa-miR-5698 hsa-miR-6072 hsa-miR-608 hsa-miR-616-3p hsa-miR-670-3p hsa-miR-6756-5p hsa-miR-6766-5p hsa-miR-6782-5p hsa-miR-6785-3p hsa-miR-6795-5p hsa-miR-6803-5p hsa-miR-6870-5p hsa-miR-6885-5p hsa-miR-6887-5p hsa-miR-6891-3p
hsa-miR-7109-5p hsa-miR-7111-5p hsa-miR-92a-2-5p
